Organism: Homo sapiens
Source: Harmonizome dataset GO Molecular Function Annotations 2025
Set type: molecular function
Association: gene-molecular function associations from curated gene annotations
Measurement: association by literature curation

Genes (13):
- APOA5 (apolipoprotein A5)
- APOC2 (apolipoprotein C2)
- APOH (apolipoprotein H)
- ARHGAP6 (Rho GTPase activating protein 6)
- BTK (Bruton tyrosine kinase)
- CCL3 (C-C motif chemokine ligand 3)
- CCL5 (C-C motif chemokine ligand 5)
- CCL8 (C-C motif chemokine ligand 8)
- FYN (FYN proto-oncogene, Src family tyrosine kinase)
- GPIHBP1 (glycosylphosphatidylinositol anchored high density lipoprotein binding protein 1)
- LCK (LCK proto-oncogene, Src family tyrosine kinase)
- PDPK1 (3-phosphoinositide dependent protein kinase 1)
- SRC (SRC proto-oncogene, non-receptor tyrosine kinase)

Gene set: lipase activator activity
Increases the activity of a lipase, an enzyme that catalyzes of the hydrolysis of a lipid. (Gene Ontology, GO_0060229)
Link: http://amigo.geneontology.org/amigo/term/GO:0060229
